# snRNA transcription

Organism: Sus scrofa
Source: Gene Ontology annotations
Aspect: biological process
Evidence codes: IBA biological aspect of ancestor; IEA electronic annotation

The synthesis of small nuclear RNA (snRNA) from a DNA template.

Genes annotated directly (3):
- RPAP2 (RNA polymerase II associated protein 2): involved in, IBA; IEA
- SNAPC2 (small nuclear RNA activating complex polypeptide 2): involved in, IEA
- USPL1 (ubiquitin specific peptidase like 1): involved in, IEA

Further genes annotated to more specific terms (12):
A0A5G2QB68 ELL ELL2 ELL3 ICE1 ICE2 POLR3B SNAPC1 SNAPC3 SNAPC4 SNAPC5 ZC3H8

Identifier: GO:0009301
Parent terms: is a DNA-templated transcription; is a snRNA metabolic process
Child terms with annotated genes: snRNA transcription by RNA polymerase II (11); snRNA transcription by RNA polymerase III (9)
